Organism: Sus scrofa
Source: Gene Ontology annotations
Aspect: cellular component
Evidence codes: IBA biological aspect of ancestor; IEA electronic annotation

Genes annotated directly (5):
- SPCS1: part of, IEA; IBA
- SPCS2: part of, IEA; IBA
- SPCS3: part of, IEA; IBA
- SEC11A: part of, IBA; IEA
- SEC11C: part of, IBA; IEA

GO term: signal peptidase complex
A protein complex that is located in the endoplasmic reticulum membrane and cleaves the signal sequence from precursor proteins following their transport out of the cytoplasmic space.
Identifier: GO:0005787
Parent terms: is a membrane protein complex; is a endoplasmic reticulum protein-containing complex; is a serine-type endopeptidase complex; part of endoplasmic reticulum membrane
